deaminase activity
Candida tropicalis MYA-3404, Gene Ontology annotations

Catalysis of the removal of an amino group from a substrate, producing a substituted or nonsubstituted ammonia (NH4+/NH2R).

Identifier: GO:0019239
Parent terms: is a hydrolase activity, acting on carbon-nitrogen (but not peptide) bonds
Child terms with annotated genes: adenosine deaminase activity (1); cytosine deaminase activity (1); glucosamine-6-phosphate deaminase activity (1); guanine deaminase activity (1); adenosine-phosphate deaminase activity (1)
Aspect: molecular function
Evidence codes: IEA electronic annotation

Genes annotated directly (2):
- AAH1 (adenine deaminase): enables, IEA
- CTRG_01184 (AMP deaminase): enables, IEA

Further genes annotated to more specific terms (4):
- CTRG_04898 (guanine deaminase)
- CTRG_04943 (tRNA-specific adenosine deaminase)
- FCA1 (cytosine deaminase)
- NAG1 (Nag1p)
